Organism: Homo sapiens
Source: DSigDB
Evidence: PubChem bioassay activity

Targets (4):
- ESR1 (estrogen receptor 1): Potency 15.3709 uM; Potency 19.3312 uM; Ratio Potency (uM) 38.9048 uM; Potency 54.9477 uM
- CYP19A1 (cytochrome P450 family 19 subfamily A member 1): Potency 43.2771 uM
- PPARG (peroxisome proliferator activated receptor gamma): Potency 43.6465 uM
- AR (androgen receptor): Potency 1.9513 uM

Compound: Heptyl 4-hydroxybenzoate
